# hsa-miR-4733-3p

Organism: Homo sapiens
Source: Harmonizome dataset TargetScan Predicted Nonconserved microRNA Targets
Set type: microRNA
Association: target gene-microRNA associations predicted using nonconserved miRNA seed sequences
Measurement: association by computational motif search

Genes (522):
ABCB5, ARMH3, CD163, MS4A6A, STK40, MID1, ZMPSTE24, MAD2L1BP, CNPY4, CD1A, TANGO6, RTN4IP1, MAB21L1, TSLIG3B, RPN2, DYNLT3, PCDH17, CYLC2, NIT2, SLC46A2, CNNM4, TIMM10, SLC18A2, RPH3AL, RPL10,
WDR35, B4GALT4, ALLC, PAQR3, JAML, ZMYND11, PFDN5, CCL8, BTN3A2, STRN3, CLSTN3, TEN1, LRRC8B, YJU2B, FAM111B, SNX29, ZBED3, ARHGAP22, MIF4GD, ALG1L1P, UBE2D4, SWAP70, CDC14A, MIS12, UBL4B,
TEDC2, TMEM92, ZZZ3, SLC6A16, RALA, MTCL2, POP5, SECISBP2, HNF4A, HM13, ERCC2, SPATA21, NUDCD3, TMEM106A, CSH2, CD2BP2, TYW2, SH3BGRL2, TAP2, ZNF106, BMP8B, BEND7, TEX28, SAPCD1, TSR1,
ZNF346, SLIT3, BANF1, RBM5, HSBP1, SMIM7, PDCL, UBE3B, INSC, APOBEC3F, ZNF875, TBC1D10B, P3H2, RAD51D, AMIGO2, TADA2B, STX18, ZNF581, UBE2E2, TTLL11, FKBP15, C8orf58, SLC22A9, NT5C3B, PDK2,
XAF1, PSMG4, BBS2, LARP1, COL9A1, SLC35B2, GOSR2, ASB2, HOXB6, CTSZ, WFIKKN1, TSTD3P, IFT22, KCNJ14, DAG1, FEZ1, PDGFRB, SMIM24, MBD3, DCSTAMP, DNAJB12, ACER1, ZNF829, NECTIN4, ZNF3,
PEX16, KIF1B, KCNC4, CELSR1, EYA1, GPN1, GLO1, NECAB2, BMP1, FUOM, TEX19, KPRP, P2RX6, CENPU, CHD2, PRPH2, SYF2, RETREG1, ZNF621, TRAF5, SIRPA, XK, FOXE3, CDCA3, ZNF850,
AIRE, SLC15A1, ZDHHC23, CYB5R3, BRF1, TRAK1, RADIL, MRFAP1L1, SLC71A2, DDN, COL12A1, FAM234A, RNF128, PHF20L1, TBCD, SLC17A4, RAB29, RDM1, ZFP41, LYRM4, TMEM50A, C7orf57, C11orf16, KDM4E, MRPL10,
RTL6, C9orf72, KRT37, SMCR8, KIF3B, FABP2, KANSL2, RNF185, PROSER1, IQCE, FRMD6, CC2D2A, TNFAIP8L2-SCNM1, GNB5, EEFSEC, RALGAPA1, CD8B, NCAM1, VIPR2, PEX26, THAP11, DSEL, SCNM1, ARID5B, TRIM46,
EDN2, ATG7, ANO7, BEX5, CAV1, NUP62, CCDC50, USP9X, KDM4D, RPL28, CD47, APOL3, APOL2, APOL1, APOL4, AEBP2, HGH1, ATF6, TBC1D14, TDRD1, PFKFB4, SMDT1, EYA2, VWCE, DDX18,
GOLGA6L6, AKAP17A, B3GNT7, FGA, IMPG2, CCDC34, ANO5, MRAS, ADARB2, SH2D1B, MRPL12, ZNF282, TBC1D9B, CEACAM7, SCN11A, CEP57L1, SYDE1, FOXS1, CCDC71, KIF13B, CLIP2, ABHD4, RCC1, LIN7C, NT5C3A,
GATAD2B, ING3, DNAJB2, RWDD4, ACSS1, TANC1, KRT4, KCNJ5-AS1, SULT1C2, GPIHBP1, PHACTR4, RAX2, FOXI2, TMEM221, RSPO1, RAD9A, EIF4H, SERPINA7, RUVBL1, COQ9, ZNF598, SLC48A1, ADAMTSL1, MAGEL2, PDIA3,
CPLX2, PLPP1, CPNE8, SLC17A9, TNS1, APOBEC3D, NOL3, MTHFS, SIPA1L2, UNC119B, FAR1, ARHGEF40, PTPRB, RFC1, INSR, MICAL3, CXCL16, CLMB, ST20-MTHFS, SMCO1, VSIG4, CLDND1, SLC7A14, PPDPFL, RNF224,
H2BW2, GALNT15, SOX6, RAB11FIP3, TMEM213, ASPH, SERPINB9, CYP27C1, RIC3, KCNS2, LNX2, NR4A3, SOX12, OTULINL, AGK, NDFIP1, IFNAR1, YPEL5, SLBP, ZKSCAN2, B4GALT7, AKT2, CDK9, RET, COX10,
GPSM1, TLR10, HNRNPA0, TMBIM4, C15orf62, RBM20, EPHA8, TH, VWA5A, TTC14, TMEM201, TMEM220, TTLL7, FAM50B, DDIT4L, RGL1, CD36, GALC, AKAP13, DNAJC3, SOCS3, CRIPAK, MAPRE2, PGAM4, MTSS2,
GUCY1A1, PCMTD1, ZDHHC8, CD1D, ITPR3, TUT7, FOXO1, SDCCAG8, TPGS1, M6PR, CHFR, CHRNA5, FOXJ3, SLC47A1, CCL19, DKC1, TMPPE, CDK19, SEC31A, DSG2, LAMP3, ACAD10, PGAM1, SKP1, PCSK2,
ZNF835, YEATS2, SGK2, CYB5B, USP22, PRRT1, UGT2A3, CAMK1G, SLCO3A1, RASSF5, USP31, NTSR2, NTSR1, SYK, CCDC3, PGLYRP4, NOL10, MAPK13, NDUFS6, ALPK3, PGM5, JAGN1, TOMM22, DNAJC18, B3GALT5,
TPRG1L, CYCS, BRMS1L, FLRT2, ZNF169, ZNF384, SPRYD4, ZCCHC24, ZNF300, SRSF12, MS4A13, POU6F1, CHMP1A, KLHL2, TRUB1, RASGRP4, FNDC10, PDE4DIP, SNX33, NTM, LIMS2, RMI2, CXCL12, SPRY3, CHST4,
GCH1, HJURP, RBM22, LRRC1, COG6, OCLN, TIPE1, IL5RA, INAVA, C1QTNF9, FAM199X, GEMIN8, MFAP2, B3GNT2, C1orf216, NDUFA6, PATZ1, TSC22D2, RDH14, GFRA2, NT5C1B-RDH14, MSS51, PLEKHJ1, DAZAP2, NINJ1,
AKT3, ZFAND1, TENM3, ADAMTS6, CDH3, DENND2A, FAXDC2, COL13A1, BORCS8, RPUSD1, C19orf12, WNT2, TRIL, AHRR, FBXO4, INSYN2B, CD247, ASB16-AS1, ATP10A, CD209, SCRN1, ERICH1, DCTPP1, NCS1, CBLN2,
APC, DNAJC5, HCAR1, ID3, IL9R, RNF157, IFNG, TBC1D15, ARMCX5, PATE2, SMAD4, TCOF1, SP100, TSPAN3, KRTAP2-4, SBK1, CNST, AXDND1, PRY2, CDC25A, MMUT, GDNF, AGPAT1, GM2A, SLC29A3,
PRY, RTF1, KRT73, VENTX, ATP6V1G1, ACADSB, CLEC4M, UPRT, CDC42BPA, YRDC, METAP1D, KAT6A, CDH6, ACOT11, WRNIP1, CRNKL1, TGM4, CEP97, RPS6KA6, ENSA, LGR4, CAMK2D

Link: http://www.targetscan.org/cgi-bin/targetscan/vert_70/targetscan.cgi?mirg=hsa-miR-4733-3p
